# prolactin metabolic process

Organism: Mus musculus
Source: Gene Ontology annotations
Aspect: biological process
Evidence codes: IMP mutant phenotype

The chemical reactions and pathways involving prolactin, a protein hormone of the anterior pituitary gland that promotes lactation in response to the suckling stimulus of hungry young mammals.

Genes annotated directly (1):
- Mir205hg (Mir205 host gene): involved in, IMP PMID:30982661

Identifier: GO:0120122
Synonyms: prolactin metabolism
Parent terms: is a hormone metabolic process
